# rj2.2.5

Organism: Homo sapiens
Source: Enrichr library Jensen TISSUES
Set type: genes or proteins expressed in a tissue or cell type
Resource: http://tissues.jensenlab.org/

Genes (11):
- TOR1B (torsin family 1 member B)
- RFX5 (regulatory factor X5)
- NFYA (nuclear transcription factor Y subunit alpha)
- HLA-DRA (major histocompatibility complex, class II, DR alpha)
- NFX1 (nuclear transcription factor, X-box binding 1)
- RFX1 (regulatory factor X1)
- CIITA (class II major histocompatibility complex transactivator)
- HLA-DQA2 (major histocompatibility complex, class II, DQ alpha 2)
- EXOC1 (exocyst complex component 1)
- SLC26A3 (solute carrier family 26 member 3)
- ZCCHC7 (zinc finger CCHC-type containing 7)
